Organism: Arabidopsis thaliana
Source: Plant Cistrome DAP-seq (O'Malley et al. 2016)
Assay: DAP-seq on PCR-amplified, unmethylated leaf genomic DNA
Peaks: 3036
Target rule: peak summit from 1,000 bp upstream to 200 bp downstream of the gene start

Genes with a peak near their start (1098):
AT1G15230, TET12, AT2G30320, SPS2, ATVPS33, AT1G61770, AT2G06000, AT1G23750, AT1G65080, ENODL2, AT1G20290, AT3G62370, IMD2, AT1G19025, SPDS2, AT2G21385, AT5G05240, STRS2, CRF7, AT5G62080, RAP2.9, AT2G38660, AT2G17630, AT3G29300, AT4G28260,
AK-LYS1, AT5G62370, AT2G46915, SYNC3, OTS2, AT2G17850, AT4G36808, AT1G80831, BPS2, NPX1, MBD11, SPL2, AT4G40065, AT2G01023, AT5G40860, LRX3, AT5G24000, AT5G59940, TERT, AT2G40050, AT4G17760, AT2G44060, HSF1, AT3G31068, AT5G15510,
AT1G78990, AT3G05540, AT4G29415, AT1G20910, AT2G16710, AT3G47830, AT1G33250, UBC37, AT2G44870, AT3G27420, CLH1, AT4G09649, CXIP4, AT4G11655, FBS4, FZR3, EX1, AT1G47271, AT1G11220, AT2G01020, ATPUP13, AT2G47360, AT5G44540, EPS1, AT1G47310,
PNC1, AT5G03100, EMB2771, AT1G03150, AT5G60460, AT5G40660, AT5G22140, LSP1, AT3G60200, PRF3, HMGB4, SHA, PAD1, SAMBA, AT5G55040, AT2G35075, AT2G13440, SDHAF2, RAB1C, MAP1B, AT3G22980, AT1G32520, AT5G04440, AT1G03940, AT4G39240,
AT1G80325, PLIM2c, AT1G14686, ABCB29, AT1G71180, DHDPS1, AT2G45161, AT5G56140, AT5G02960, ABO5, AT3G62360, AT5G51560, SIP2, AT3G54510, PHOS32, AFH14, AT5G65180, AT2G02061, SRO2, AT1G74929, AT5G08770, PRMT10, AT5G03460, AT3G21215, YLMG2,
AT2G36670, MAA3, AT3G06210, VDAC1, SMT1, AT5G16286, AT5G59070, AT1G07500, AT4G26310, AT3G10530, SQS1, RPS4, AT5G11850, AT3G42660, AKINBETA1, WRKY27, AT2G37240, AT1G11940, AT2G44860, NOF1, AT1G08710, AT3G45770, AT5G54870, FAS2, APC8,
HLS1, TEX1, AT1G73875, NQR, AT1G75360, AT4G14240, EMB1303, AT5G14850, AT1G78910, AT4G10950, AT3G49490, AT3G11250, AT2G41225, AT1G26100, MEE40, AT4G11160, AT4G13445, XPO1A, AT5G20110, AT1G68200, AT1G55890, AT2G10608, AT5G10060, MSL6, AT1G16650,
AT5G62200, AT3G26720, AT1G52750, AT2G45620, AT3G58110, AT3G48810, AT1G33415, AT5G11620, MAPR4, AT1G64107, IRX14-L, AT5G10410, RALFL25, PSAO, AT5G13920, AT2G33550, FBA4, AT3G08880, RABH1a, AT1G06880, AT4G38030, AT3G58760, AT2G16200, AT4G29250, TIL1,
AT3G51270, EXPA9, CRR6, KAT3, AT2G46930, AT3G58610, AT1G47900, AT5G20370, AT5G63085, AT2G34530, AT5G55893, AT4G03950, AT1G49380, AT2G41905, AT5G50860, AT4G13720, AT5G10050, AT2G34585, AT3G52105, AT3G14670, AT5G66840, AT4G10030, AT5G52950, AT5G09430, AT3G27416,
AT1G29951, AT4G27350, AT3G62950, EMB2001, RABE1e, AT2G16510, AT3G52470, AT4G35725, AT3G41979, AT5G59960, AT1G76720, AT-HF, AT5G04170, bHLH38, PDX2, AT2G47370, AT1G29950, ENODL17, AT3G01630, KUF1, NAC032, DHNAT2, AT1G32172, AT1G08390, AT5G19900,
DIN11, CYP71B21, AT3G55690, AT5G04160, AT4G15885, ARR6, AT5G38780, AT2G44630, AT2G32600, AT1G53330, ENODL19, AT4G12060, AT5G16285, LARP6a, AT4G10730, NAP12, AT5G51900, Tic20-II, XXT4, AT2G28600, AT5G55135, AT3G02790, AT5G18525, AT3G57210, AT3G05545,
PSB27, PUB24, AT3G01720, AT3G23940, AT1G03810, PME2, WRKY62, AT4G15890, NDL1, AT1G12030, TIM9, AT1G27050, AT3G58600, RLP50, AT2G35540, SOS5, AT1G75890, AT3G05570, AT4G21065, PDIL5-1, IQD5, RBL7, AT5G67220, AT3G02930, NCED3,
AT5G40670, AT5G14440, AT2G21700, AT3G60410, CIPK7, PREP1, STT3A, SK13, AT2G47850, PYL13, FHA2, ATE2, UPS2, AT4G01400, AT5G38980, HMA5, PERK14, NAP7, AT5G55580, AtS40-3, MED22B, AT4G18460, DEG15, AT1G08210, AT5G07090,
AT5G22340, AT5G49560, AT4G03460, NIC2, AT1G11710, 2-Cys Prx B, AT3G01960, AT5G27990, AT5G18740, EDA4, AT3G17720, FRL2, CYP71A19, AT5G67411, AT5G60030, AT4G04925, AT3G61560, AT3G15180, AT1G53325, AT3G51265, AT5G64710, AT2G40450, AT5G14860, AT4G15820, AT5G46390,
AT5G27370, AlaAT1, RAD51C, AT3G18230, AT5G43245, AAE14, PRMT3, GA3OX4, ABCG31, AT5G41980, GCL2, RS31a, AT2G41760, AT3G03410, AT3G25805, AT3G03230, DYW1, FLA17, AT5G09390, EDA9, EMB2730, GEA6, HDG3, AT1G22890, AT4G14820,
HEB1, AT1G56060, AT3G41762, AT5G46940, AT2G40820, TPS11, EIF2, AT5G60548, AT4G13820, AT5G12010, TH1, AT1G73550, AT5G27970, AT5G21960, GEK1, AGL62, COAD, AT5G15070, AT2G35850, PP2-B10, IMD1, PIN1, AT1G79915, SIGF, AT1G21327,
NTMC2T5.1, COL5, HKL1, MUR3, AT4G09160, GUN5, LSF1, AT5G17560, AT3G58140, IQD27, CAM8, EMB2421, AT4G28670, MEE12, NRAMP3, AGD6, NRAMP6, AT5G17070, AT1G72790, AT5G10040, AT3G61240, AT5G09380, AT4G01040, MAC5A, CYP89A2,
LBD4, ZPR3, AT1G63980, AT3G08640, AT5G64320, GDI, TAFII21, AT5G45920, AT5G11230, AT1G64500, WTF1, Cand7, AMT1;3, CKX7, AT3G57570, AT1G77550, AT2G17360, AT3G01270, AT2G18200, ATRER1C1, ABCB12, AT5G03660, AT1G51550, AT1G53633, AT3G01620,
RSW10, TMN7, AT5G09540, AT5G51770, DL1B, AT5G21020, AT5G19680, AT5G25800, AT5G67090, SKOR, AT5G22870, AT5G03090, AT3G04650, MYB25, AT5G04000, SQE2, AT5G59060, AT3G45490, DAU2, PDAT, TBL16, IPP2, GPP1, AT5G50890, TT5,
ACBP3, AT1G30800, ASP1, SUVH3, AT1G77480, AT5G58480, EC1.5, AT1G52220, ABCI7, AT5G19050, HAG1, AT1G74330, PSAH2, ZF14, AT1G35461, TUA6, AT5G28750, AT1G10330, AT5G05550, AT1G11640, AT1G77010, GRIK2, NAC070, DI21, AT3G10680,
AT4G29410, AT1G16445, AT5G44450, GIF3, AT2G23070, AT5G14720, AT3G24510, AT1G48750, NRAMP1, IAA6, AT1G20370, LCBK2, AT1G04445, AT2G37020, AT3G01740, WRKY24, HSP1, CKX3, AT3G23600, AT5G62930, AT3G08630, PFC1, AT1G73110, AT1G27060, AT4G30630,
EMB3126, NUDT18, PLA-I{beta]2, FIP1, AT1G71850, ATS2, CRY3, AT5G06120, GTE8, AT5G61490, AT2G25560, AT4G36580, PRF1, AT1G01250, AT1G50910, AT5G10700, TRM10, SP1L4, AT3G56840, AT1G56180, AT4G01328, p24delta5, AT2G24513, LTP, ACD11,
AT5G05370, AT3G18310, PATL1, BGLU19, ERL2, RPA2, AT4G15810, AT1G79420, MYB5, AT2G38590, AT4G16215, MTR4, EMB2219, AT1G80720, HOS15, RIN4, AT5G38370, AT1G27590, AT2G16365, AT1G15240, AT4G29310, AT3G24068, KRP2, AT1G44920, DEL1,
AT5G67170, XIF, RRS1, AT2G41810, AT5G52960, CYP79F2, AT4G36750, AT2G17350, AT5G17630, AT2G28460, GLT1, AT2G34820, AT1G27180, BON3, LOH1, AT3G52730, AAT, AT5G26330, AT3G55680, AT3G07910, SR34b, MAPKKK7, AT5G47690, HIT3, AT4G34265,
KDTA, AT2G47844, CAP1, SPPL4, AT3G13740, AT5G53895, AT2G34970, UMAMIT43-psi, AT3G01860, AUG7, AT1G13350, AT1G66820, AT1G11380, AT5G16960, AT3G57220, TET13, AT3G09430, AT1G07476, MIR172b, AP1, SIRANBP, AT1G59710, TAR1, AT5G59970, AT4G39795,
AT1G65240, HRD, AT4G16748, PCR1, AT2G34590, AT4G09580, CPNIFS, AT1G20310, ENODL18, AT4G20760, J20, AT3G63400, ZIP3, OWL1, AT1G06840, AT3G50825, GPAT6, AT1G79070, AT1G17350, AT2G46290, KT5, AT5G10710, ABR1, UMAMIT9, AT5G16140,
AT5G19370, GSK1, AT4G06490, SK21, AT2G04100, AT3G52260, AT1G55930, AT1G53080, WOX14, AT3G27340, AT3G56830, BT1, MGT4, AT5G42420, AT3G03890, ADK, AT3G03420, AT4G02370, AT1G50510, AT3G07250, AT1G77570, AT5G22150, AT1G11540, AT3G15111, AT3G10986,
AT3G26147, AT5G63080, AT1G18680, PFL, AT2G38330, AT3G62620, AT3G21660, CFM2, AT2G14878, GAMMA-TIP, AT1G11660, AT1G76840, FHY1, OTP43, AT3G26700, RABH1c, AT3G27330, IMD3, AT2G44255, GEM, AT5G56670, GS1, AT1G45110, AIP2, TSA1,
AT5G09560, RPT6A, AT2G19630, RHA3A, AT3G53600, Tic20-I, ECR1, AT3G45880, AT4G22240, TRH1, NACA3, PAD3, AT3G61825, AT5G38197, AT3G25580, AT3G03130, AT3G43432, NUDX25, AT3G47890, CDT1A, AT2G46308, MPK17, AT5G45910, XDH1, SRS2,
PTP1, AT1G65070, AT3G15200, AT3G47910, AT2G44640, PP2-A1, AT1G62422, AT3G50270, TAPX, AT4G38670, Y14, AT4G24231, AT1G14780, AT4G00905, AT1G13390, PEX19-2, FLU, AT2G20060, AT2G40760, AT4G05090, Phox4, SOUL-1, CUC1, AT3G19630, AT1G80230,
AT2G34740, AT5G45745, AT3G13430, XT1, CKA3, AT5G24593, CPSF73-II, AT5G19570, AT1G55880, DRS1, PYL7, LUL4, AT5G55855, GATL5, BBX16, AT3G17350, AT3G44400, AT2G01021, AT2G47250, AT1G49680, AT1G34580, AT2G45920, AT4G08691, CSLB01, PQL3,
AT1G06925, SYNC1, GAUT7, RIN1, AT2G21690, AT3G61390, TOM22-V, AT5G35930, AT2G05260, AT5G25754, PYRB, SAR1, RPSAb, GSA2, AT3G18190, AT1G18540, AT5G49555, AT2G04090, AT1G10390, AT3G62710, FHIT, UGE2, AT1G47497, AT3G51190, GATL2,
AT5G60590, AT1G04930, CBL3, AT3G05937, AT2G28990, ERS1, NTRA, AT1G07070, AT5G62650, SKS2, AT1G59960, AT3G06570, AT1G23390, MEMB11, RABA1c, AT1G75000, AT2G40765, AT3G59300, NEK3, AT2G46900, AT3G07522, ORA59, GLR1.4, OFP12, DREB2B,
AT5G22620, AT3G06142, FADA, ORP1A, ARFD1A, AT1G51370, AT1G72530, GAUT3, HVA22K, GONST2, VPS41, AT4G39700, KEA2, AT5G25080, AT4G33625, AT5G18220, AT5G08780, AT5G14450, AT4G14260, AT1G80960, AT3G09060, AT5MAT, CRR4, RARE1, AT2G47870,
sks5, AT5G15500, SHW1, PGLCT, AT3G56810, AT5G50880, AT5G18180, AT2G22530, AT1G13610, TIM44-1, UBC27, NRT1.1, WRKY58, UBA1A, NTRB, AMP1, AT1G24310, AT5G56050, VAT1, AT3G61010, AT5G43960, AT1G27135, GSL1, AT1G19680, HKL3,
AT3G61389, MIF3, AT1G36060, AT1G33330, AT2G31410, AT1G79075, CDC48C, MKK5, EMB3143, AT5G67430, BRCC36A, MAP1D, HIT1, AT4G38040, CDKC2, AT3G41761, AT3G12260, AT3G63480, AT2G02370, AT3G14480, AT3G02530, AT3G17152, AT1G48870, ENODL7, AT1G77122,
DFO, AT5G11310, UBP2, RS2Z32, XTH12, PAL2, AT1G31840, ISPF, IAR4, AT1G20100, NOXY2, bZIP16, ERF11, NFD6, AT2G31018, AT5G50780, AT2G47380, AT1G13820, AT4G38552, AT3G44830, AT5G45740, CIPK26, AGO1, QC, BGLU46,
ASHR2, AT1G10320, AT4G02940, RLP34, CLV1, cPT1, CLUB, LST8-1, AT3G09410, AT4G32110, AT3G49830, ARIA, AT3G26610, AT1G50920, LHT7, AT4G18465, AT1G04945, AT4G12240, PIRL2, AT1G72270, AT3G07215, AT1G12000, AT2G04790, TRM25, FAD5,
AT1G14225, CAK4, DRNL, AT5G25070, AT1G67470, AT3G52860, AT1G20300, AT1G70190, AT3G56020, AT3G61763, AT1G21990, AGT2, AT5G27980, UGT85A7, PHT4;2, AOX2, AT4G02360, NF-YC7, AT4G34310, AT1G62863, AT5G20660, AT1G11630, AT4G39870, AT1G01870, AT4G40070,
AT4G38560, PIPK10, AT1G02960, AT2G42720, AT1G50270, PDS1, AT4G17540, AT5G46380, AT3G02760, AT1G27580, AT5G14011, AT5G64220, AT2G30550, AT1G29952, TIP, AT1G75717, PGM, AT5G67290, CCS, SNRK2.1, AAP3, AAK6, AT1G74780, IAA5, AT1G54930,
AT4G38825, CalS7, AT1G65230, XXT3, AT1G31835, AT4G13010, SECE1, AT3G51570, PPa5, PHB3, AT2G44130, FRI, AT2G43140, AT1G55205, NRPC1, PP2-B1, AT5G61865, AT1G68710, PUP10, AT1G15590, OTC, AT4G24175, RHB1A, IMPL1, AT1G15150,
GSTU13, AT1G05960, GAF1, AT5G06110, AT2G01010, AT1G11930, AT1G77600, CAT5, AT1G08900, AT1G16740, CRCK2, AT4G01410, GG1, AT2G08986, EXO84B, AT4G27530, AT5G55610, ERF10, AT5G16235, AT5G19110, AT3G50790, AT2G01720, MIRO2, AT3G01850, AT3G14120,
MRH2, AT2G01920, PEX5, APK2A, AT5G28642, TAS1C, AT2G48080, AT4G35730, LFR, AT5G45880, ABI5, AT5G27410, NET3C, AT5G27400, AT2G40020, AT5G27390, BSK1, AT1G78760, AT5G10340, WOX1, AT5G64730, KCS11, ASA2, AGP20, AT5G45200,
AT5G26990, AT2G27290, AT3G13225, AT5G43590, RPL3B, HA5, AT1G80540, AT4G14270, AT2G40010, AT1G21770, AT1G19230, AT2G41640, AT3G24070, XTH8, ALKBH2, AT3G51560, SCO1, AT1G15810, AT2G34610, AT3G01430, AT3G58020, AT3G48800, AT3G41768

Regulon: ERF11 binding targets
Family: AP2EREBP
Product: ERF domain protein 11
GEO sample: GSM1925089
